Organism: Mus musculus
Source: miEAA, GO Annotations indirect mature

microRNAs (137):
mmu-let-7b-5p, mmu-miR-103-3p, mmu-miR-106a-5p, mmu-miR-106b-5p, mmu-miR-10a-5p, mmu-miR-10b-5p, mmu-miR-1187, mmu-miR-1192, mmu-miR-1195, mmu-miR-1198-5p, mmu-miR-1199-5p, mmu-miR-122-5p, mmu-miR-1224-5p, mmu-miR-124-3p, mmu-miR-125a-5p, mmu-miR-125b-5p, mmu-miR-1264-3p, mmu-miR-129-5p, mmu-miR-132-3p, mmu-miR-136-5p, mmu-miR-141-3p, mmu-miR-142a-3p, mmu-miR-15a-5p, mmu-miR-15b-5p, mmu-miR-17-5p,
mmu-miR-181a-5p, mmu-miR-181b-5p, mmu-miR-181c-5p, mmu-miR-181d-5p, mmu-miR-182-5p, mmu-miR-190a-5p, mmu-miR-1941-3p, mmu-miR-1943-5p, mmu-miR-1946a, mmu-miR-1958, mmu-miR-1967, mmu-miR-19b-3p, mmu-miR-1a-3p, mmu-miR-200b-3p, mmu-miR-200c-3p, mmu-miR-206-3p, mmu-miR-208a-5p, mmu-miR-20a-5p, mmu-miR-20b-5p, mmu-miR-223-3p, mmu-miR-24-3p, mmu-miR-26a-5p, mmu-miR-27b-3p, mmu-miR-290a-5p, mmu-miR-292a-5p,
mmu-miR-297a-5p, mmu-miR-297b-3p, mmu-miR-298-5p, mmu-miR-29b-1-5p, mmu-miR-301b-3p, mmu-miR-3065-5p, mmu-miR-3079-5p, mmu-miR-3089-5p, mmu-miR-3095-5p, mmu-miR-30e-5p, mmu-miR-3100-3p, mmu-miR-324-3p, mmu-miR-327, mmu-miR-329-3p, mmu-miR-33-5p, mmu-miR-335-3p, mmu-miR-338-5p, mmu-miR-339-5p, mmu-miR-340-3p, mmu-miR-340-5p, mmu-miR-342-3p, mmu-miR-344d-3p, mmu-miR-344e-3p, mmu-miR-346-5p, mmu-miR-34a-5p,
mmu-miR-34b-5p, mmu-miR-351-5p, mmu-miR-362-3p, mmu-miR-362-5p, mmu-miR-374b-5p, mmu-miR-377-3p, mmu-miR-381-3p, mmu-miR-410-3p, mmu-miR-425-5p, mmu-miR-466a-3p, mmu-miR-466a-5p, mmu-miR-466d-3p, mmu-miR-466d-5p, mmu-miR-466e-3p, mmu-miR-466e-5p, mmu-miR-466f-3p, mmu-miR-466i-3p, mmu-miR-466i-5p, mmu-miR-466k, mmu-miR-466l-3p, mmu-miR-466l-5p, mmu-miR-466m-3p, mmu-miR-466n-3p, mmu-miR-466o-3p, mmu-miR-466p-5p,
mmu-miR-467f, mmu-miR-467g, mmu-miR-495-3p, mmu-miR-501-5p, mmu-miR-5101, mmu-miR-511-3p, mmu-miR-511-5p, mmu-miR-532-5p, mmu-miR-539-3p, mmu-miR-541-5p, mmu-miR-542-3p, mmu-miR-543-3p, mmu-miR-546, mmu-miR-665-3p, mmu-miR-669b-5p, mmu-miR-669f-3p, mmu-miR-669m-3p, mmu-miR-669n, mmu-miR-672-5p, mmu-miR-690, mmu-miR-6951-3p, mmu-miR-706, mmu-miR-709, mmu-miR-7116-3p, mmu-miR-741-3p,
mmu-miR-742-3p, mmu-miR-743a-3p, mmu-miR-743b-3p, mmu-miR-758-3p, mmu-miR-7650-3p, mmu-miR-7b-5p, mmu-miR-804, mmu-miR-873a-5p, mmu-miR-875-3p, mmu-miR-876-5p, mmu-miR-9-5p, mmu-miR-93-5p

microRNA set: positive regulation of myoblast differentiation (GO:0045663)
